MSapaa
Caenorhabditis elegans, WormBase anatomy annotations

embryonic cell

Identifier: WBbt:0006236
Parent terms: is a embryonic cell

Genes expressed here (5):
- egl-18 (Putative transcription factor egl-18): WBPaper00004833
- elt-6 (Transcription factor elt-6): WBPaper00004833
- hlh-2 (Helix-loop-helix protein hlh-2): WBPaper00002826
- lag-2 (Protein lag-2): WBPaper00002635
- med-1 (GATA-type domain-containing protein): WBPaper00004636

Genes expressed here: WBPaper00040986 (24):
- glp-1 (glp-1/Notch intracellular domain)
- sma-9 (Transcription factor sma-9)
- B0310.2 (C2H2-type domain-containing protein;Putative zinc finger protein B0310.2)
- ref-2 (Zinc finger transcription factor ref-2)
- C25D7.10 (TPT domain-containing protein)
- nfyb-1 (Nuclear transcription factor Y subunit nfyb-1)
- moe-3 (CCCH-type zinc finger protein moe-3)
- egl-27 (Egg-laying defective protein 27;GATA-type domain-containing protein)
- ceh-21 (Homeobox protein ceh-21)
- lin-13 (Zinc finger protein lin-13)
- myrf-2 (Myelin regulatory factor homolog 2, N-terminal)
- saeg-2 (Suppressor of activated egl-4 protein 2)
- sdz-38 (C2H2-type domain-containing protein)
- dsl-1 (Delta-like protein dsl-1)
- swsn-7 (ARID domain-containing protein;SWI/SNF chromatin remodeling complex subunit swsn-7)
- alr-1 (Homeobox ARX homolog alr-1)
- pha-4 (Defective pharyngeal development protein 4)
- pbrm-1 (Bromo domain-containing protein;HMG box domain-containing protein)
- T22C8.3 (C2H2-type domain-containing protein)
- mml-1 (BHLH domain-containing protein;Protein WBSCR14 homolog)
- sup-37 (C2H2-type domain-containing protein)
- tbx-11 (Putative T-box protein 11)
- irx-1 (Putative iroquois-class homeodomain protein irx-1)
- F16B12.6 (DUF7747 domain-containing protein)
